Malpighian tubule
Drosophila melanogaster, Alliance of Genome Resources curated wild-type expression

Epithelial tube with excretory and osmoregulatory roles connected, via a ureter, to the alimentary canal at the junction of the hindgut and midgut. At mid-embryogenesis, there are 6 to 10 cells encircling the lumen, whereas later on, after a phase of tubule elongation, only 2 cells encircle the lumen. There are two pairs of Malpighian tubules: one pair arises from the dorsal part of the hindgut and lies at the anterior end of the abdomen; the other pair arises from the ventral part of the hindgut and lies at the posterior end of the abdomen. Each pair shares a common ureter. The anterior pair is longer than the posterior pair.

Identifier: FBbt:00005786
Synonyms: renal tubule
Parent terms: is a epithelial tube; part of excretory system
Child terms with annotated genes: embryonic/larval Malpighian tubule (126); embryonic Malpighian tubule (361); adult Malpighian tubule (92); posterior Malpighian tubule (2); anterior Malpighian tubule (10); Malpighian tubule segment (60); specialized Malpighian tubule cell (62)
Further genes annotated only to more specific terms: 487

Genes expressed here (107):
- 14-3-3epsilon (14-3-3epsilon): (third instar larval stage L2, in situ reporter)
- 14-3-3zeta (14-3-3zeta): (wandering third instar larval stage, in situ reporter)
- a (arc): (embryonic stage 12, RNA in situ) PMID:10790336; (embryonic stage 10, RNA in situ) PMID:10790336; 19 more
- Abd-B (Abdominal B): (embryonic stage 13, immunohistochemistry) PMID:2575066; (embryonic stage 14, immunohistochemistry) PMID:2575066; 1 more
- Adh (Alcohol dehydrogenase): (larval stage, in situ reporter) PMID:2107121; (larval stage, protein expression) PMID:2497742; 1 more
- Alp4 (Alkaline phosphatase 4): (adult stage, in situ reporter) PMID:10628988; (adult stage, northern) PMID:10628988
- aPKC (atypical protein kinase C): (embryonic stage 14, immunohistochemistry) PMID:10995441
- arm (armadillo): (embryonic stage 13, protein expression) PMID:2225066
- AstA-R2 (Allatostatin A receptor 2): (adult stage, immunohistochemistry) PMID:18972134
- Atpalpha (Na pump alpha subunit): (larval stage, northern) PMID:2540956; (third instar larval stage, immunohistochemistry) PMID:24374974; 1 more
- bib (big brain): (embryonic stage 13, immunohistochemistry) PMID:9367444
- blot (bloated tubules): (wandering third instar larval stage, in situ reporter); (third instar larval stage, RNA in situ) PMID:10433833
- cad (caudal): (embryonic stage 16, RNA in situ) PMID:3014511; (embryonic stage 17, RNA in situ) PMID:3014511; 1 more
- Capa (Capability): (adult stage, RT-PCR) PMID:15498959
- CASK (CASK): (embryonic stage 14, northern) PMID:8617233
- Cbl (Cbl proto-oncogene): (embryonic stage 15, western) PMID:9178769
- coil (coilin): (second instar larval stage, immunohistochemistry) PMID:23885126; (adult stage, immunohistochemistry) PMID:19158395
- crb (crumbs): (embryonic stage, protein expression) PMID:2344615
- cry (cryptochrome): (adult stage, RT-PCR) PMID:11407780
- ct (cut): (dorsal closure stage, immunohistochemistry) PMID:1977661; (embryonic stage 17, RNA in situ) PMID:1977661; 16 more
- cuc: (wandering third instar larval stage, in situ reporter)
- CycE (Cyclin E): (embryonic stage 14, RNA in situ) PMID:9637680; (embryonic stage 17, RNA in situ) PMID:9637680; 8 more
- Cyt-b5 (Cytochrome b5): (prepupal stage P3, in situ reporter) PMID:8725239; (larval stage, in situ reporter) PMID:8725239; 29 more
- Dh31-R (Diuretic hormone 31 Receptor): (adult stage, immunohistochemistry) PMID:18972134
- Diap1 (Death-associated inhibitor of apoptosis 1): (pupal stage P5, immunohistochemistry) PMID:21035895; (third instar larval stage, western) PMID:21035895; 4 more
- Diap2 (Death-associated inhibitor of apoptosis 2): (third instar larval stage, immunohistochemistry) PMID:24374974; (prepupal stage P4(ii), immunohistochemistry) PMID:24374974; 38 more
- dpa (disc proliferation abnormal): (embryonic stage 12, RNA in situ) PMID:7489728; (embryonic stage 14, RNA in situ) PMID:7489728; 5 more
- Drice (Death related ICE-like caspase): (third instar larval stage, immunohistochemistry) PMID:21035895; (pupal stage P5, western) PMID:21035895; 4 more
- Dronc (Death regulator Nedd2-like caspase): (third instar larval stage, immunohistochemistry) PMID:21035895; (prepupal stage P4(ii), western) PMID:21035895; 4 more
- E(spl)m3-HLH (Enhancer of split m3, helix-loop-helix): (embryonic stage 13, northern) PMID:16453817
- EcR (Ecdysone receptor): (prepupal stage, immunohistochemistry) PMID:8324824
- eEF1alpha1 (eukaryotic translation elongation factor 1 alpha 1): (wandering third instar larval stage, in situ reporter)
- Egfr (Epidermal growth factor receptor): (third instar larval stage, RNA in situ) PMID:1674921
- Eip93F (Ecdysone-induced protein 93F): (pupal stage P5(ii), immunohistochemistry) PMID:22308414
- emc (extra macrochaetae): (embryonic stage 11, northern) PMID:7947322; (wandering third instar larval stage, in situ reporter); 2 more
- endos (endosulfine): (third instar larval stage, in situ reporter) PMID:10767537
- Fas2 (Fasciclin 2): (embryonic stage, in situ reporter); (embryonic stage, immunohistochemistry) PMID:1913818
- fkh (fork head): (embryonic stage 13, RNA in situ) PMID:9609826
- for (foraging): (adult stage, protein function) PMID:15271988; (adult stage, RT-PCR) PMID:15271988
- grim (grim): (prepupal stage P4(ii), immunohistochemistry) PMID:21035895; (pupal stage P5, immunohistochemistry) PMID:21035895; 1 more
- hid (head involution defective): (prepupal stage P4(ii), immunohistochemistry) PMID:21035895; (pupal stage P5, immunohistochemistry) PMID:21035895; 1 more
- Hmu (Hemomucin): (adult stage, protein function) PMID:8662683; (adult stage, immunohistochemistry) PMID:8662683
- Hnf4 (Hepatocyte nuclear factor 4): (embryonic stage 15, RNA in situ) PMID:8440243; (embryonic stage 14, RNA in situ) PMID:8440243
- Hsp110 (Heat shock protein 110): (third instar larval stage, in situ reporter) PMID:10767537
- hth (homothorax): (wandering third instar larval stage, in situ reporter); (embryonic stage, in situ reporter) PMID:9346235; 1 more
- ine (inebriated): (embryonic stage 17, RNA in situ) PMID:8917579; (embryonic stage 14, RNA in situ) PMID:8917579; 3 more
- insc (inscuteable): (embryonic stage 17, northern) PMID:8626022; (embryonic stage 16, in situ reporter) PMID:8626022; 7 more
- ko (knockout): (embryonic stage 17, RNA in situ) PMID:9311990; (embryonic stage 16, RNA in situ) PMID:9311990
- l(1)sc (lethal of scute): (embryonic stage, RNA in situ) PMID:16453781
- l(2)00064 (lethal (2) 00064): (embryonic stage, in situ reporter)
- l(2)04884 (lethal (2) 04884): (embryonic stage, in situ reporter)
- l(2)05327b: (wandering third instar larval stage, in situ reporter)
- l(2)s4199 (lethal (2) s4199): (wandering third instar larval stage, in situ reporter)
- l(3)02104 (lethal (3) 02104): (wandering third instar larval stage, in situ reporter)
- l(3)03773: (wandering third instar larval stage, in situ reporter)
- l(3)j1B8 (lethal (3) j1B8): (wandering third instar larval stage, in situ reporter)
- l(3)rM731: (wandering third instar larval stage, in situ reporter)
- lilli (lilliputian): (wandering third instar larval stage, in situ reporter)
- lncRNA:Hsromega (Heat shock RNA omega): (third instar larval stage, RNA in situ) PMID:8641048
- lt (light): (third instar larval stage, RNA in situ) PMID:9649533; (larval stage, northern) PMID:2111263
- mam (mastermind): (embryonic stage 11, immunohistochemistry) PMID:8725234; (embryonic stage 17, immunohistochemistry) PMID:8725234
- Mcm2 (Minichromosome maintenance 2): (embryonic stage, RNA in situ) PMID:7622035
- Mi-2 (Mi-2): (wandering third instar larval stage, in situ reporter)
- msk (moleskin): (pharate adult stage P15(ii), immunohistochemistry) PMID:23885126; (prepupal stage P4(i), immunohistochemistry) PMID:23885126; 29 more
- MsrA (Methionine sulfoxide reductase A): (third instar larval stage, transcript expression) PMID:1295740
- norpA (no receptor potential A): (adult stage, RT-PCR) PMID:11407780
- Nos (Nitric oxide synthase): (adult stage, immunohistochemistry) PMID:15498959
- NPFR (Neuropeptide F receptor): (adult stage, immunohistochemistry) PMID:18972134
- nrv1 (nervana 1): (adult stage, protein expression) PMID:9648860
- path (pathetic): (third instar larval stage, in situ reporter) PMID:7796812
- pbl (pebble): (embryonic stage, in situ reporter) PMID:9409832
- per (period): (adult stage, immunohistochemistry) PMID:11407780; (adult stage, in situ reporter) PMID:11106063
- pHCl-2 (pH-sensitive chloride channel 2): (adult stage, immunohistochemistry) PMID:27358471
- pit (pitchoune): (embryonic stage 16, RNA in situ) PMID:9716523
- Pka-C1 (Protein kinase, cAMP-dependent, catalytic subunit 1): (wandering third instar larval stage, in situ reporter)
- Pkg21D (Protein kinase, cGMP-dependent at 21D): (adult stage, protein function) PMID:15271988; (adult stage, RT-PCR) PMID:15271988
- pnt (pointed): (embryonic stage 16, in situ reporter) PMID:9637680; (late extended germ band stage, in situ reporter) PMID:9637680; 9 more
- ptc (patched): (embryonic stage, RNA in situ) PMID:2582494
- Pvf1 (PDGF- and VEGF-related factor 1): (embryonic stage 13, RNA in situ) PMID:11955438; (embryonic stage 14, RNA in situ) PMID:11955438; 3 more
- Pvf2 (PDGF- and VEGF-related factor 2): (embryonic stage 12, RNA in situ) PMID:11955438; (embryonic stage 11, RNA in situ) PMID:11955438; 1 more
- Pvf3 (PDGF- and VEGF-related factor 3): (embryonic stage 11, RNA in situ) PMID:11955438; (embryonic stage 12, RNA in situ) PMID:11955438; 1 more
- Rel (Relish): (third instar larval stage, immunohistochemistry) PMID:24374974
- Rop (Ras opposite): (embryonic stage 17, immunohistochemistry) PMID:7917291; (embryonic stage 16, immunohistochemistry) PMID:7917291; 2 more
- RpL40 (Ribosomal protein L40): (third instar larval stage, northern) PMID:1381584
- RpS27A (Ribosomal protein S27A): (third instar larval stage, northern) PMID:8068011
- Sap130 (Sin3A-associated protein 130): (wandering third instar larval stage, in situ reporter)
- scu (scully): (third instar larval stage, northern) PMID:9585418
- shg (shotgun): (embryonic stage, in situ reporter); (embryonic stage, immunohistochemistry) PMID:7958432; 1 more
- SmB (Small ribonucleoprotein particle protein SmB): (P-stage, immunohistochemistry) PMID:23885126; (pharate adult stage P15(ii), immunohistochemistry) PMID:23885126; 29 more
- sno (strawberry notch): (embryonic stage, immunohistochemistry) PMID:9171377
- sNPF-R (short neuropeptide F receptor): (adult stage, immunohistochemistry) PMID:18972134
- Sod1 (Superoxide dismutase 1): (P-stage, immunohistochemistry) PMID:15019982; (adult stage, immunohistochemistry) PMID:15019982
- stg (string): (embryonic stage 12, RNA in situ) PMID:9637680; (late extended germ band stage, RNA in situ) PMID:9637680; 8 more
- svp (seven up): (wandering third instar larval stage, in situ reporter); (dorsal closure stage, RNA in situ) PMID:9637680; 9 more
- Syx1A (Syntaxin 1A): (wandering third instar larval stage, in situ reporter)
- Tdc1 (Tyrosine decarboxylase 1): (adult stage, in situ reporter) PMID:19915121
- Thor (thor): (adult stage, in situ reporter) PMID:8725239; (larval stage, in situ reporter) PMID:8725239
- tim (timeless): (adult stage, immunohistochemistry) PMID:11407780
- trx (trithorax): (third instar larval stage, immunohistochemistry) PMID:7958911
- tsh (teashirt): (wandering third instar larval stage, in situ reporter)
- tws (twins): (embryonic stage 17, RNA in situ) PMID:8382567
- Uro (Urate oxidase): (larval stage, northern) PMID:2118989; (third instar larval stage, protein expression); 3 more
- Vha55 (Vacuolar H[+]-ATPase 55kD subunit): (wandering third instar larval stage, in situ reporter); (third instar larval stage, immunohistochemistry) PMID:24374974; 1 more
- Vha68-2 (Vacuolar H[+] ATPase 68 kDa subunit 2): (wandering third instar larval stage, in situ reporter)
- vn (vein): (wandering third instar larval stage, in situ reporter)
- wg (wingless): (embryonic stage, immunohistochemistry); (embryonic stage, in situ reporter)
- z (zeste): (prepupal stage, northern) PMID:2853686; (third instar larval stage L2, northern) PMID:2853686; 2 more
